# KB-1507C5.2

Organism: Homo sapiens
Source: miEAA, NPInter mature

microRNAs (3):
- hsa-miR-3529-5p
- hsa-miR-196b-3p
- hsa-miR-379-3p
